microRNA set: COPD upregulated
Species: Homo sapiens
Database: miEAA, Published Diseases mature

microRNAs (89):
- hsa-miR-515-3p
- hsa-miR-330-5p
- hsa-miR-145-5p
- hsa-miR-342-5p
- hsa-miR-105-3p
- hsa-miR-27a-3p
- hsa-miR-423-3p
- hsa-let-7d-3p
- hsa-miR-34b-5p
- hsa-miR-508-3p
- hsa-miR-1267
- hsa-miR-215-5p
- hsa-miR-7-1-3p
- hsa-miR-553
- hsa-miR-770-5p
- hsa-miR-200b-5p
- hsa-miR-361-5p
- hsa-miR-639
- hsa-miR-875-3p
- hsa-miR-622
- hsa-miR-1909-5p
- hsa-miR-512-5p
- hsa-miR-194-5p
- hsa-miR-202-3p
- hsa-miR-23a-3p
- hsa-miR-194-3p
- hsa-miR-520e-3p
- hsa-miR-184
- hsa-miR-92a-1-5p
- hsa-miR-380-3p
- hsa-miR-130b-5p
- hsa-miR-873-5p
- hsa-miR-376a-5p
- hsa-miR-624-5p
- hsa-miR-499a-5p
- hsa-miR-513b-5p
- hsa-miR-99a-3p
- hsa-miR-518c-5p
- hsa-miR-152-3p
- hsa-miR-331-3p
- hsa-miR-128-3p
- hsa-miR-1303
- hsa-miR-620
- hsa-let-7e-3p
- hsa-miR-185-5p
- hsa-miR-151a-5p
- hsa-miR-212-3p
- hsa-miR-520b-3p
- hsa-miR-498-5p
- hsa-miR-143-3p
- hsa-miR-586
- hsa-miR-556-3p
- hsa-miR-224-5p
- hsa-miR-576-5p
- hsa-miR-1246
- hsa-miR-340-3p
- hsa-miR-204-5p
- hsa-miR-369-5p
- hsa-miR-23b-3p
- hsa-miR-95-3p
- hsa-miR-125a-3p
- hsa-miR-192-5p
- hsa-miR-658
- hsa-miR-432-5p
- hsa-miR-183-5p
- hsa-miR-140-5p
- hsa-miR-516a-3p
- hsa-miR-373-3p
- hsa-miR-885-5p
- hsa-miR-151a-3p
- hsa-miR-514a-3p
- hsa-miR-199a-5p
- hsa-miR-383-5p
- hsa-miR-28-3p
- hsa-miR-135a-5p
- hsa-miR-28-5p
- hsa-miR-1258
- hsa-miR-576-3p
- hsa-miR-1249-3p
- hsa-miR-297
- hsa-miR-1179
- hsa-miR-181d-5p
- hsa-miR-197-3p
- hsa-miR-624-3p
- hsa-miR-182-5p
- hsa-miR-449a
- hsa-miR-574-3p
- hsa-miR-302c-3p
- hsa-miR-300
